EGR2 (Homo sapiens): relations recorded in MSigDB transcription factor motif sets

EGR2 controls expression of ABCB6; ABHD1; ABI2; ACE; ACER3; ADAMTS15; ADAMTS3; ADCY8; ADGRB3; ADSS2; AGO1; AHNAK; AK2; AK5; AKAP10; AKIRIN2; ANKH; ANKRD13A; ANKS1A; ANP32E; AP1S1; AP3S1; APLP2; AR; ARL1.
EGR2 controls expression of ARPC5; ARPP21; ASB1; ATG12; ATL1; ATOSB; ATP2A2; ATP6V1C1; BAHD1; BCL2A1; BCL2L11; BCL6; BMP4; BMPR2; BRD2; C1orf21; C2CD2L; C9orf72; CA11; CACNA1A; CACNA1B; CACNA1D; CALR; CALU; CAMK2A.
EGR2 controls expression of CAMKV; CAND1; CBLN1; CBX4; CCDC102A; CD40LG; CDC73; CDH2; CDK2AP1; CDKN2C; CDX1; CELF4; CELSR3; CFL1; CGB3; CGB5; CGB7; CGB8; CGGBP1; CHRD; CHRDL1; CLIP2; CLPTM1; CLTC; CMAS.
EGR2 controls expression of CNNM4; CNOT9; COL26A1; COL27A1; COLEC12; CORO1C; CRTC2; CRYAB; CSRNP1; CSTF3; CTCF; CX3CL1; CXXC5; CYLD; DCAF7; DDX6; DENND2C; DES; DET1; DIAPH1; DLGAP4; DLK2; DLL4; DLX3; DNAJB5.
EGR2 controls expression of DNASE1L2; DOC2A; DSCAM; DVL2; DYNLL1; EED; EFEMP2; EFNB3; EGR1; EGR3; EIF3B; EIPR1; EML5; ENOPH1; EPHB1; EPHB3; ERF; ERGIC3; ESRP2; ETV4; EYA4; FASLG [PMID 10755616]; FBRS; FBXL19; FBXL20.
EGR2 controls expression of FBXO36; FCHSD1; FCHSD2; FEV; FRA10AC1; FSHB; FSTL5; FUS; GABRA1; GABRQ; GAD1; GBX2; GJA1; GNAI2; GNL1; GPC4; GPHN; GPR132; GPR162; GRB2; GSE1; GSX1; GUCY1A2; HAS3; HCFC1R1.
EGR2 controls expression of HCN4; HDAC9; HEXIM2; HHEX; HIC1; HID1; HK2; HMG20B; HMGA1; HMGN2; HNRNPDL; HNRNPL; HOXA3; HOXB6; HOXB8; HRK; HSPA4; HSPB2; HYAL2; ICAM5; IGF2BP1; IL10; IL13RA1; IL21; ILK.
EGR2 controls expression of INA; INCA1; ING2; INSM1; IRF2BPL; IRX2; IRX2-DT; ISG20L2; ITGB8; ITPKA; ITPR1; JADE2; KCNAB3; KCNB1; KCNB2; KCNH3; KCNH5; KCNIP2; KCNJ1; KCNJ10; KCNN2; KCNQ5; KDM6A; KIF1C; KIFC2.
EGR2 controls expression of KLF10; KLF13; KLF4; KLF5; KPNB1; KREMEN2; KTN1; L1CAM; LGI1; LHB; LMAN1; LMNTD2; LMO3; LMTK2; LYPLA2; MACROD2; MACROH2A2; MAN2A2; MAP1A; MAP3K3; MAP3K7; MARCHF10; MASTL; MATR3; MED14.
EGR2 controls expression of METTL25B; MGLL; MID1IP1; MIR17HG; MIR22HG; MMP1; MNT; MORF4L2; MRC2; MSI1; MSL2; MTA2; MYB; NAA35; NAB2 [PMID 7624335, 8583621, 8668170, 9418898, 9622090, 9722618 and 6 more]; NACC1; NAT8L; NCS1; NEFL; NETO1; NEUROD2; NFATC3; NFYC; NKX2-2; NLK.
EGR2 controls expression of NOP53; NPAS4; NR2F2; NR5A1; NRCAM; NRDC; NRGN; NRK; NSD3; NTHL1; NTN3; NUAK1; NUMBL; NUP107; OLIG1; ORC4; OSBP2; OSR1; OSTC; PABPC4; PACS1; PCDH17; PCOLCE; PCSK2; PDCD6IP.
EGR2 controls expression of PDE10A; PDGFB; PDGFRB; PDZD7; PDZD8; PGRMC2; PHF12; PIAS3; PITPNA; PKD1; PLD5; PLEKHG2; PLPPR1; PLXNC1; PNCK; POLR1G; POLR3E; PPARGC1B; PPM1D; PPP1R16B; PPP1R1B; PPP1R9B; PPP3CA; PPP3CB; PPRC1.
EGR2 controls expression of PRDM10; PRKAG1; PRKCE; PRPF3; PRPF6; PRR3; PRX [PMID 9418958, 11133365, 11157804, 11394999, 11430802, 12799134 and 3 more]; PSD; PTCH1; PTCHD1; PTGES; PTMA; PTMS; PTPN7; QRICH1; RAB26; RAD23A; RALGPS2; RAPGEFL1; RASAL2; RASGEF1A; RASSF7; RBBP6; RELA; RELB.
EGR2 controls expression of REPS2; RERE; RGL1; RHBDL3; RHOG; RIMS1; RNF10; RNF44; RRBP1; RRP8; RTL3; RUNX1; SAMD10; SARM1; SCAI; SCN5A; SEC14L1; SEC63; SELENOF; SERTAD1; SH3BP1; SH3GL3; SH3KBP1; SIK2; SIN3A.
EGR2 controls expression of SIPA1; SIRT1; SIX4; SLC22A17; SLC25A12; SLC25A39; SLC39A3; SLC9A3; SLC9A5; SLITRK5; SMAD1; SMARCA5; SMYD5; SNAP25; SORCS3; SOX4; SP1; SP4; SPEG; SPTB; SRCIN1; SRF; STARD13; STXBP2; SUMO2.
EGR2 controls expression of SUN2; SYNCRIP; SYT6; SYVN1; TAF11; TBC1D10A; TENT5C; TFAP2C; TFAP4; TGFB1I1; TGIF1; TGIF2; THOC6; THPO; THRA; TLCD4; TNIP2; TOX2; TP53I11; TPGS2; TPM4; TRAF4; TRAPPC12; TRIR; TSC2.
EGR2 controls expression of TUG1; TXNDC12; UBASH3B; UBE2M; UBE2W; UBE3A; UBTF; UBXN10; UNC119; UNC5C; UPRT; USP15; USP37; USP4; UST; VAMP2; VASH1; VAX1; VEGFA; VGF; VKORC1L1; VLDLR; VTN; VWA3B; WDR44.
EGR2 controls expression of WDR48; WDR81; WNT1; WWP2; XIRP1; XK; XPR1; YME1L1; YTHDF2; YWHAG; ZCCHC14; ZFP36; ZFP36L1; ZFTRAF1; ZHX2; ZMYM2; ZNF281; ZNF414; ZNF575; ZNF703.
EGR2 has its expression controlled by ATF2; ATF6; ATP12A; CDC5L; CEBPA; CREB1; E4F1; EGR1; EGR3; ELK1 [PMID 2072895, 2109185, 3127059, 3672127, 7624335, 8483478 and 11 more]; FOXA1; FOXA2; FOXC1; FOXD3; FOXF2; FOXI1; FOXJ1; FOXJ2; FOXO3; FOXO4; FOXQ1; GABPA; GABPB1; GABPB2; GATA1.
EGR2 has its expression controlled by IRF1; MAZ; MEF2A; MYOD1; NF1; NR1H4; PAX3; PDX1; POU2F1; POU3F1 [PMID 7935840, 9858769, 10203854, 11782409, 16311519, 18803322 and 7 more]; REPIN1; RUNX1; SP1; SRF [PMID 2072895, 2109185, 3127059, 3672127, 7624335, 8483478 and 11 more]; SRY; STAT1; STAT2; TBP; TEF; UBP1; YY1; ZEB1.